Phenotype: Pachygyria
Organism: Homo sapiens
Source: Human Phenotype Ontology gene annotations
Pachygyria is a malformation of cortical development with abnormally wide gyri with sulci 1,5-3 cm apart and abnormally thick cortex measuring more than 5 mm (radiological definition). See also neuropathological definitions for 2-, 3-, and 4-layered lissencephaly.
Identifier: HP:0001302
Synonyms: Cerebral pachygyria; Fewer and broader ridges in brain; Macrogyria
Parent terms: is a Lissencephaly
Child terms with annotated genes: Thick pachygyria (4)

Genes with this phenotype in their diseases (166):
- RXYLT1: Walker-Warburg syndrome (ORPHA:899, very frequent)
- B3GALNT2: Walker-Warburg syndrome (ORPHA:899, very frequent)
- KAT6B: genitopatellar syndrome (OMIM:606170, 3/19)
- DAG1: Walker-Warburg syndrome (ORPHA:899, very frequent)
- ACTB: Baraitser-Winter syndrome 1 (OMIM:243310); Baraitser-Winter cerebrofrontofacial syndrome (ORPHA:2995, very frequent)
- GNAO1: Early infantile developmental and epileptic encephalopathy (ORPHA:1934, occasional)
- CRNKL1 (crooked neck pre-mRNA splicing factor 1): progressive microcephaly with simplified gyral pattern and cerebellar hypoplasia (OMIM:621436, 1/1)
- RHOBTB2: Early infantile developmental and epileptic encephalopathy (ORPHA:1934, occasional)
- TAF13: Autosomal recessive primary microcephaly (ORPHA:2512, frequent)
- ETFA (electron transfer flavoprotein subunit alpha): multiple acyl-CoA dehydrogenase deficiency (OMIM:231680)
- PEX2: peroxisome biogenesis disorder 5A (Zellweger) (OMIM:614866, 11/14)
- TBR1: intellectual developmental disorder with autism and speech delay (OMIM:606053, very rare)
- FBXO28: developmental and epileptic encephalopathy 100 (OMIM:619777, 1/9)
- TUBGCP2: pachygyria, microcephaly, developmental delay, and dysmorphic facies, with or without seizures (OMIM:618737, 5/5)
- CPAP: Autosomal recessive primary microcephaly (ORPHA:2512, frequent)
- PNKP: Early infantile developmental and epileptic encephalopathy (ORPHA:1934, occasional)
- LARGE1: muscular dystrophy-dystroglycanopathy (congenital with brain and eye anomalies), type A1 (OMIM:236670); Walker-Warburg syndrome (ORPHA:899, very frequent); muscular dystrophy-dystroglycanopathy type B6 (OMIM:608840, 1/1)
- DCHS1: van Maldergem syndrome 1 (OMIM:601390)
- PIK3CA: Hemimegalencephaly (ORPHA:99802, occasional); Congenital infiltrating lipomatosis of the face (ORPHA:583097, occasional)
- TMX2: neurodevelopmental disorder with microcephaly, cortical malformations, and spasticity (OMIM:618730, 2/13)
- POMGNT1 (protein O-linked mannose N-acetylglucosaminyltransferase 1 (beta 1,2-)): muscular dystrophy-dystroglycanopathy (congenital with brain and eye anomalies), type A3 (OMIM:253280); Walker-Warburg syndrome (ORPHA:899, very frequent)
- TRAPPC14: Autosomal recessive primary microcephaly (ORPHA:2512, frequent)
- CPT2: Carnitine palmitoyl transferase II deficiency, neonatal form (ORPHA:228308, occasional)
- LGI1: Early infantile developmental and epileptic encephalopathy (ORPHA:1934, occasional)
- KNL1 (kinetochore scaffold 1): Autosomal recessive primary microcephaly (ORPHA:2512, frequent)
- DYNC1H1: cortical dysplasia, complex, with other brain malformations 13 (OMIM:614563, 9/11)
- PIGQ: Early infantile developmental and epileptic encephalopathy (ORPHA:1934, occasional)
- MACF1: Posterior-predominant lissencephaly-broad flat pons and medulla-midline crossing defects syndrome (ORPHA:572013, very frequent); lissencephaly 9 with complex brainstem malformation (OMIM:618325, 9/9)
- CEP135: Autosomal recessive primary microcephaly (ORPHA:2512, frequent)
- CCBE1: Hennekam syndrome (ORPHA:2136, occasional); Hennekam lymphangiectasia-lymphedema syndrome 1 (OMIM:235510)
- TUBB3: Tubulinopathy-associated dysgyria (ORPHA:467166, frequent)
- SLC25A22: Early infantile developmental and epileptic encephalopathy (ORPHA:1934, occasional)
- TP53RK: Galloway-Mowat syndrome (ORPHA:2065, frequent)
- PHC1: Autosomal recessive primary microcephaly (ORPHA:2512, frequent)
- NSDHL (NAD(P) dependent 3-beta-hydroxysteroid dehydrogenase NSDHL): CK syndrome (ORPHA:251383, very frequent); CK syndrome (OMIM:300831)
- RMND1: combined oxidative phosphorylation defect type 11 (OMIM:614922)
- PRKDC: severe combined immunodeficiency due to DNA-PKcs deficiency (OMIM:615966, occasional)
- GPX4: Spondylometaphyseal dysplasia, Sedaghatian type (ORPHA:93317, occasional)
- POMT2: muscular dystrophy-dystroglycanopathy (congenital with brain and eye anomalies), type A1 (OMIM:236670); Walker-Warburg syndrome (ORPHA:899, very frequent); muscular dystrophy-dystroglycanopathy (congenital with brain and eye anomalies), type A2 (OMIM:613150)
- CDK5RAP2: Autosomal recessive primary microcephaly (ORPHA:2512, frequent)
- LAGE3 (L antigen family member 3): Galloway-Mowat syndrome (ORPHA:2065, frequent)
- PDCD6IP: Autosomal recessive primary microcephaly (ORPHA:2512, frequent)
- DCX: lissencephaly type 1 due to doublecortin gene mutation (OMIM:300067); Lissencephaly type 1 due to doublecortin gene mutation (ORPHA:2148, frequent)
- MFSD2A: Autosomal recessive primary microcephaly (ORPHA:2512, frequent)
- RRAGC: Long-Olsen-Distelmaier syndrome (OMIM:620609, 1/3)
- NEK1: short-rib thoracic dysplasia 6 with or without polydactyly (OMIM:263520, occasional)
- GON7: Galloway-Mowat syndrome (ORPHA:2065, frequent)
- SARS1: Autosomal recessive primary microcephaly (ORPHA:2512, frequent)
- NDE1: NDE1-related microhydranencephaly (OMIM:605013)
- SLC30A9: psychomotor regression-oculomotor apraxia-movement disorder-nephropathy syndrome (OMIM:617595, 1/1)
- POMK: Walker-Warburg syndrome (ORPHA:899, very frequent)
- ALG12: ALG12-CDG (ORPHA:79324, occasional)
- ACTG1 (actin gamma 1): Baraitser-winter syndrome 2 (OMIM:614583); Baraitser-Winter cerebrofrontofacial syndrome (ORPHA:2995, very frequent)
- RAB3GAP1: Micro syndrome (ORPHA:2510, very frequent)
- CSNK2A1: Okur-Chung neurodevelopmental syndrome (OMIM:617062, 3/5)
- MLYCD: malonic aciduria (OMIM:248360, occasional)
- CASK: syndromic X-linked intellectual disability Najm type (OMIM:300749, occasional); Early infantile developmental and epileptic encephalopathy (ORPHA:1934, occasional)
- OSGEP (O-sialoglycoprotein endopeptidase): Galloway-Mowat syndrome 3 (OMIM:617729); Galloway-Mowat syndrome (ORPHA:2065, frequent)
- EXOSC5: cerebellar ataxia, brain abnormalities, and cardiac conduction defects (OMIM:619576, 3/3)
- ARHGAP31: Adams-Oliver syndrome 1 (OMIM:100300)
- TUBA1A: lissencephaly due to TUBA1A mutation (OMIM:611603, 3/8); Tubulinopathy-associated dysgyria (ORPHA:467166, frequent); Lissencephaly due to TUBA1A mutation (ORPHA:171680, occasional)
- PIDD1: intellectual developmental disorder, autosomal recessive 75, with neuropsychiatric features and variant lissencephaly (OMIM:619827, 1/12)
- PDHB: Pyruvate dehydrogenase E1-beta deficiency (ORPHA:255138, occasional)
- PIK3R2: megalencephaly-polymicrogyria-polydactyly-hydrocephalus syndrome 1 (OMIM:603387)
- TBC1D20: Micro syndrome (ORPHA:2510, very frequent)
- ATP6V0A2: autosomal recessive cutis laxa type 2A (OMIM:219200); Autosomal recessive cutis laxa type 2, classic type (ORPHA:357074, frequent)
- FIG4: Yunis-Varon syndrome (ORPHA:3472, frequent); Yunis-Varon syndrome (OMIM:216340, 3/10)
- NARS1: neurodevelopmental disorder with microcephaly, impaired language, and gait abnormalities (OMIM:619091, 1/10)
- CEP295: Seckel syndrome 11 (OMIM:620767, 2/3)
- DHCR24 (24-dehydrocholesterol reductase): Desmosterolosis (ORPHA:35107, occasional)
- SASS6: Autosomal recessive primary microcephaly (ORPHA:2512, frequent)
- PPFIBP1: neurodevelopmental disorder with seizures, microcephaly, and brain abnormalities (OMIM:620024, 3/14)
- SCN2A: Early infantile developmental and epileptic encephalopathy (ORPHA:1934, occasional)
- NCAPD3: Autosomal recessive primary microcephaly (ORPHA:2512, frequent)
- ASPM: Autosomal recessive primary microcephaly (ORPHA:2512, frequent)
- PLP1: Pelizaeus-Merzbacher disease, connatal form (ORPHA:280210, frequent)
- ARX: X-linked lissencephaly with abnormal genitalia (ORPHA:452, very frequent); X-linked lissencephaly with abnormal genitalia (OMIM:300215); Early infantile developmental and epileptic encephalopathy (ORPHA:1934, occasional)
- MCM7: Autosomal recessive primary microcephaly (ORPHA:2512, frequent)
- SCN1B: Early infantile developmental and epileptic encephalopathy (ORPHA:1934, occasional)
- PIGP: Early infantile developmental and epileptic encephalopathy (ORPHA:1934, occasional)
- WSB2: Luo-Agrawal neurodevelopmental syndrome (OMIM:621552, 1/1)
- POMGNT2 (protein O-linked mannose N-acetylglucosaminyltransferase 2 (beta 1,4-)): Walker-Warburg syndrome (ORPHA:899, very frequent)
- RAB3GAP2: Micro syndrome (ORPHA:2510, very frequent)
- DMXL2 (Dmx like 2): Early infantile developmental and epileptic encephalopathy (ORPHA:1934, occasional)
- CAMSAP1: cortical dysplasia, complex, with other brain malformations 12 (OMIM:620316, 7/7)
- ETFDH: multiple acyl-CoA dehydrogenase deficiency (OMIM:231680)
- ANKLE2: Autosomal recessive primary microcephaly (ORPHA:2512, frequent)
- FKRP: muscular dystrophy-dystroglycanopathy (congenital with brain and eye anomalies), type A1 (OMIM:236670); Walker-Warburg syndrome (ORPHA:899, very frequent); muscular dystrophy-dystroglycanopathy type B5 (OMIM:606612, occasional); 2 more
- ATR: Seckel syndrome 1 (OMIM:210600)
- SNAP29: CEDNIK syndrome (ORPHA:66631, frequent); CEDNIK syndrome (OMIM:609528, 4/4)
- WDR62: microcephaly 2, primary, autosomal recessive, with or without cortical malformations (OMIM:604317); Autosomal recessive primary microcephaly (ORPHA:2512, frequent)
- COL4A1: Walker-Warburg syndrome (ORPHA:899, very frequent)
- KIFBP (kinesin family binding protein): Goldberg-Shprintzen syndrome (OMIM:609460); Goldberg-Shprintzen megacolon syndrome (ORPHA:66629, occasional)
- GRM7: Early infantile developmental and epileptic encephalopathy (ORPHA:1934, occasional)
- NEUROD2: Early infantile developmental and epileptic encephalopathy (ORPHA:1934, occasional)
- LAMC3: occipital pachygyria and polymicrogyria (OMIM:614115, 3/3)
- PEX10 (peroxisomal biogenesis factor 10): peroxisome biogenesis disorder 6A (Zellweger) (OMIM:614870)
- TUBGCP6 (tubulin gamma complex component 6): microcephaly and chorioretinopathy 1 (OMIM:251270)
- CIT: Autosomal recessive primary microcephaly (ORPHA:2512, frequent)
- PAFAH1B1: lissencephaly due to LIS1 mutation (OMIM:607432); Lissencephaly due to LIS1 mutation (ORPHA:95232, frequent)
- CEP85L: lissencephaly 10 (OMIM:618873, 3/13); Posterior-predominant lissencephaly-broad flat pons and medulla-midline crossing defects syndrome (ORPHA:572013, very frequent)
- TRIM8: Early infantile developmental and epileptic encephalopathy (ORPHA:1934, occasional)
- RNU4ATAC: microcephalic osteodysplastic primordial dwarfism type I (OMIM:210710, 1/10)
- METTL5: Autosomal recessive primary microcephaly (ORPHA:2512, frequent)
- NFIX: Marshall-Smith syndrome (OMIM:602535, 12/33)
- GFM2 (GTP dependent ribosome recycling factor mitochondrial GFM2): combined oxidative phosphorylation deficiency 39 (OMIM:618397, very rare)
- ATP6V1A (ATPase H+ transporting V1 subunit A): Autosomal recessive cutis laxa type 2, classic type (ORPHA:357074, frequent)
- BAIAP2: developmental and epileptic encephalopathy 120 (OMIM:621468, 1/1)
- AXIN1: craniometadiaphyseal osteosclerosis with hip dysplasia (OMIM:620558, 1/6)
- FRMD5: neurodevelopmental disorder with eye movement abnormalities and ataxia (OMIM:620094, 1/8)
- CRPPA: Walker-Warburg syndrome (ORPHA:899, very frequent); Congenital muscular dystrophy without intellectual disability (ORPHA:370980, very rare); muscular dystrophy-dystroglycanopathy (congenital with brain and eye anomalies), type A, 7 (OMIM:614643)
- ATP6V1E1: Autosomal recessive cutis laxa type 2, classic type (ORPHA:357074, frequent)
- ETFB: multiple acyl-CoA dehydrogenase deficiency (OMIM:231680)
- LAMA2: Laminin subunit alpha 2-related congenital muscular dystrophy (ORPHA:258, occasional)
- NUP37: Autosomal recessive primary microcephaly (ORPHA:2512, frequent)
- TPRKB: Galloway-Mowat syndrome 5 (OMIM:617731, 1/2); Galloway-Mowat syndrome (ORPHA:2065, frequent)
- AKT3: Hemimegalencephaly (ORPHA:99802, occasional)
- NUP107: Galloway-Mowat syndrome (ORPHA:2065, frequent)
- GRIN1: Early infantile developmental and epileptic encephalopathy (ORPHA:1934, occasional)
- PYCR2: Autosomal recessive primary microcephaly (ORPHA:2512, frequent)
- FLI1: Jacobsen syndrome (ORPHA:2308, occasional)
- LMNB1: microcephaly 26, primary, autosomal dominant (OMIM:619179, 1/6)
- CEP152: Autosomal recessive primary microcephaly (ORPHA:2512, frequent)
- ZNHIT3: PEHO syndrome (OMIM:260565)
- MCPH1: Autosomal recessive primary microcephaly (ORPHA:2512, frequent)
- CDK6: Autosomal recessive primary microcephaly (ORPHA:2512, frequent)
- YRDC: Galloway-Mowat syndrome (ORPHA:2065, frequent)
- WDR26: Intellectual disability-seizures-abnormal gait-facial dysmorphism syndrome (ORPHA:513456, occasional)
- CTNNA2: cortical dysplasia, complex, with other brain malformations 9 (OMIM:618174, 7/7)
- TCTN2: Joubert syndrome 24 (OMIM:616654, 1/1)
- B4GAT1: Walker-Warburg syndrome (ORPHA:899, very frequent)
- FAT4: Hennekam syndrome (ORPHA:2136, occasional)
- KIF2A: complex cortical dysplasia with other brain malformations 3 (OMIM:615411, 2/2)
- WDR4: Galloway-Mowat syndrome (ORPHA:2065, frequent)
- CASP2: intellectual developmental disorder, autosomal recessive 80, with variant lissencephaly (OMIM:620653, 3/3)
- RAB18: Micro syndrome (ORPHA:2510, very frequent)
- WARS1: Autosomal recessive primary microcephaly (ORPHA:2512, frequent)
- RTTN: Microcephalic cortical malformations-short stature due to RTTN deficiency (ORPHA:468631, occasional)
- COPB2: Autosomal recessive primary microcephaly (ORPHA:2512, frequent)
- KCNA1 (potassium voltage-gated channel subfamily A member 1): Early infantile developmental and epileptic encephalopathy (ORPHA:1934, occasional)
- CDKL5: Early infantile developmental and epileptic encephalopathy (ORPHA:1934, occasional)
- CACNA1E: Early infantile developmental and epileptic encephalopathy (ORPHA:1934, occasional)
- FKTN: muscular dystrophy-dystroglycanopathy (congenital with brain and eye anomalies), type A1 (OMIM:236670); Walker-Warburg syndrome (ORPHA:899, very frequent); Congenital muscular dystrophy without intellectual disability (ORPHA:370980, very rare); 1 more
- CRADD: intellectual developmental disorder, autosomal recessive 34, with variant lissencephaly (OMIM:614499)
- VAC14: Yunis-Varon syndrome (ORPHA:3472, frequent)
- VLDLR (very low density lipoprotein receptor): cerebellar ataxia, impaired intellectual development, and dysequilibrium syndrome 1 (OMIM:224050)
- KATNB1 (katanin regulatory subunit B1): lissencephaly 6 with microcephaly (OMIM:616212, 2/4)
- WDR73: Galloway-Mowat syndrome 1 (OMIM:251300); Galloway-Mowat syndrome (ORPHA:2065, frequent)
- OCLN: pseudo-TORCH syndrome 1 (OMIM:251290)
- TUBB2B: Tubulinopathy-associated dysgyria (ORPHA:467166, frequent); Polymicrogyria due to TUBB2B mutation (ORPHA:300573, occasional); complex cortical dysplasia with other brain malformations 7 (OMIM:610031)
- SNF8: developmental and epileptic encephalopathy 115 (OMIM:620783, 1/5)
- MTOR: Hemimegalencephaly (ORPHA:99802, occasional)
- FOXG1: FOXG1 disorder (OMIM:613454, 3/11)
- TCTN1: Joubert syndrome 13 (OMIM:614173)
- NUP133: Galloway-Mowat syndrome (ORPHA:2065, frequent)
- TRAPPC10: Autosomal recessive primary microcephaly (ORPHA:2512, frequent)
- POMT1: muscular dystrophy-dystroglycanopathy (congenital with brain and eye anomalies), type A1 (OMIM:236670); Walker-Warburg syndrome (ORPHA:899, very frequent); Congenital muscular dystrophy without intellectual disability (ORPHA:370980, very rare)
- ISCA1: Multiple mitochondrial dysfunctions syndrome type 5 (ORPHA:569274, very frequent); multiple mitochondrial dysfunctions syndrome 5 (OMIM:617613, 2/2)
- TUBG1: complex cortical dysplasia with other brain malformations 4 (OMIM:615412, 3/3)
- SLC32A1: Early infantile developmental and epileptic encephalopathy (ORPHA:1934, occasional)
- KIF14: Autosomal recessive primary microcephaly (ORPHA:2512, frequent)
- CENPE: Autosomal recessive primary microcephaly (ORPHA:2512, frequent)
- ADAMTS3: Hennekam syndrome (ORPHA:2136, occasional)
- CCDC88A: PEHO-like syndrome (OMIM:617507, 3/3)
- STIL: Autosomal recessive primary microcephaly (ORPHA:2512, frequent)
- SIK1: Early infantile developmental and epileptic encephalopathy (ORPHA:1934, occasional)

Further genes annotated to more specific terms (3):
ADGRG1, PI4KA, SRPX2
